Organism: Mus musculus
Source: miEAA, GO Annotations indirect mature

microRNAs (132):
- mmu-miR-19b-3p
- mmu-miR-17-5p
- mmu-miR-539-5p
- mmu-miR-3082-5p
- mmu-miR-467f
- mmu-miR-1927
- mmu-miR-544-3p
- mmu-miR-466l-3p
- mmu-miR-222-3p
- mmu-miR-362-5p
- mmu-miR-7068-3p
- mmu-miR-15a-5p
- mmu-miR-145a-5p
- mmu-miR-344e-3p
- mmu-miR-1192
- mmu-miR-665-3p
- mmu-miR-692
- mmu-miR-495-3p
- mmu-miR-466c-3p
- mmu-miR-5101
- mmu-miR-301b-3p
- mmu-miR-150-5p
- mmu-miR-466d-5p
- mmu-miR-181a-5p
- mmu-miR-541-5p
- mmu-miR-126a-3p
- mmu-miR-712-5p
- mmu-miR-3470b
- mmu-miR-5130
- mmu-miR-383-5p
- mmu-miR-466p-3p
- mmu-miR-451a
- mmu-miR-1199-5p
- mmu-miR-709
- mmu-miR-425-5p
- mmu-miR-324-3p
- mmu-miR-133a-3p
- mmu-miR-190a-5p
- mmu-let-7b-5p
- mmu-miR-297a-5p
- mmu-miR-351-5p
- mmu-miR-362-3p
- mmu-miR-223-3p
- mmu-miR-344d-3p
- mmu-miR-1904
- mmu-miR-758-3p
- mmu-miR-346-5p
- mmu-miR-136-5p
- mmu-miR-804
- mmu-miR-3971
- mmu-miR-7229-3p
- mmu-miR-5135
- mmu-miR-199a-5p
- mmu-miR-329-3p
- mmu-miR-540-5p
- mmu-miR-27b-3p
- mmu-miR-3473c
- mmu-miR-673-5p
- mmu-miR-3108-5p
- mmu-miR-143-3p
- mmu-miR-3065-5p
- mmu-miR-3087-3p
- mmu-miR-669b-5p
- mmu-miR-3572-3p
- mmu-miR-3110-5p
- mmu-miR-363-5p
- mmu-miR-7018-3p
- mmu-miR-377-3p
- mmu-miR-30e-5p
- mmu-miR-9-5p
- mmu-miR-5133
- mmu-miR-27a-3p
- mmu-miR-759
- mmu-miR-1894-3p
- mmu-miR-3098-3p
- mmu-miR-298-5p
- mmu-miR-338-5p
- mmu-miR-5098
- mmu-miR-7023-3p
- mmu-miR-3471
- mmu-miR-1a-3p
- mmu-miR-125a-5p
- mmu-miR-466i-3p
- mmu-miR-466o-3p
- mmu-miR-1843b-5p
- mmu-miR-466i-5p
- mmu-miR-706
- mmu-miR-5125
- mmu-miR-34b-5p
- mmu-miR-448-3p
- mmu-miR-206-3p
- mmu-miR-669f-3p
- mmu-miR-1b-5p
- mmu-miR-3102-5p
- mmu-miR-764-3p
- mmu-miR-466q
- mmu-miR-148b-3p
- mmu-miR-340-5p
- mmu-miR-466l-5p
- mmu-miR-3089-5p
- mmu-miR-26a-5p
- mmu-miR-152-3p
- mmu-miR-140-5p
- mmu-miR-5124a
- mmu-miR-124-3p
- mmu-miR-148a-3p
- mmu-miR-494-3p
- mmu-miR-466b-3p
- mmu-miR-466m-3p
- mmu-miR-125a-3p
- mmu-miR-1894-5p
- mmu-miR-142a-3p
- mmu-miR-1195
- mmu-miR-703
- mmu-miR-149-5p
- mmu-miR-129-5p
- mmu-miR-7b-5p
- mmu-miR-181b-5p
- mmu-miR-466f-3p
- mmu-miR-139-5p
- mmu-miR-3102-3p
- mmu-miR-7042-5p
- mmu-miR-382-5p
- mmu-miR-876-5p
- mmu-miR-132-3p
- mmu-miR-376a-3p
- mmu-miR-741-3p
- mmu-miR-410-3p
- mmu-miR-24-3p
- mmu-miR-672-3p
- mmu-miR-669c-3p
- mmu-miR-466k

microRNA set: SH3 domain binding (GO:0017124)
